Gene list: PMC3702285-cddis2013211x6.pdf-101-ZNF433 ZNF433
Species: Homo sapiens
Database: Enrichr library Rummagene transcription factors
Study: PMC3702285
Set type: gene sets mined from supplementary tables of open-access papers
Resource: https://rummagene.com/

Genes (40):
SLC4A1AP, COX19, PSMC6, SNU13, TPGS2, DYNLL1, ZNF622, ERP29, CD99, UPRT, XRCC6, PC, FAM209A, ZNF706, ELL, PTHLH, CHD4, SPINK1, MYLIP, SMAD5, SLC41A3, CBR3, APH1B, H1-8, PBDC1,
FKBP9, PLA2G4C, RNF40, NDUFS5, TDRD7, EEF1D, SMIM3, FAM209B, GALC, EID1, SGCD, LTA4H, CAMKK2, POLR2D, POLA2
